Organism: Candida albicans SC5314
Source: Gene Ontology annotations
Aspect: biological process
Evidence codes: IBA biological aspect of ancestor

Genes annotated directly: involved in, IBA (5):
CAALFM_C112820CA, CAALFM_C403040WA, CAALFM_C407060WA, RPC53, RPO26

GO term: tRNA transcription by RNA polymerase III
The synthesis of transfer RNA (tRNA) from a DNA template by RNA polymerase III (Pol III), originating at a Pol III promoter.
Identifier: GO:0042797
Synonyms: tRNA transcription from Pol III promoter; tRNA transcription from RNA polymerase III promoter
Parent terms: is a transcription by RNA polymerase III; is a tRNA transcription
